enlarged duodenum
Mus musculus, Mouse Genome Informatics, Mammalian Phenotype annotations of single-gene genotypes

increased size of the portion of the small intestine that extends from the pyloris to the junction with the jejunum

Identifier: MP:0011882
Synonyms: increased duodenum size
Parent terms: is a abnormal duodenum morphology

Genes whose perturbation gives this phenotype (5):
- Ap1m2 (adaptor protein complex AP-1, mu 2 subunit): Ap1m2<tm1.1Ohno>/Ap1m2<tm1.1Ohno> PMID:23684748
- Cldn15 (claudin 15): Cldn15<tm1Sats>/Cldn15<tm1Sats> PMID:18242218
- Nos1 (nitric oxide synthase 1, neuronal): Nos1<tm1Plh>/Nos1<tm1Plh> PMID:10982771
- Slc29a3 (solute carrier family 29 (nucleoside transporters), member 3): Slc29a3<em1(IMPC)Mbp>/Slc29a3<em1(IMPC)Mbp>
- Tmem248 (transmembrane protein 248): Tmem248<tm1.1(KOMP)Vlcg>/Tmem248<tm1.1(KOMP)Vlcg>
